Compound: Purvalanol A
Species: Homo sapiens
Database: DSigDB
Evidence: kinase inhibitor profiling, MRC panel

Targets (9):
- CDK2 (cyclin dependent kinase 2): 10.0% of control activity at 0.10uM; 3.0% of control activity at 1.00uM
- CLK2 (CDC like kinase 2): 4.0% of control activity at 1.00uM
- MAP3K11 (mitogen-activated protein kinase kinase kinase 11): 11.0% of control activity at 1.00uM
- MAP3K9 (mitogen-activated protein kinase kinase kinase 9): 7.0% of control activity at 1.00uM
- MAPK15 (mitogen-activated protein kinase 15): 11.0% of control activity at 1.00uM
- NTRK1 (neurotrophic receptor tyrosine kinase 1): 13.0% of control activity at 1.00uM
- PAK4 (p21 (RAC1) activated kinase 4): 8.0% of control activity at 1.00uM
- SRC (SRC proto-oncogene, non-receptor tyrosine kinase): 2.0% of control activity at 1.00uM
- YES1 (YES proto-oncogene 1, Src family tyrosine kinase): 9.0% of control activity at 1.00uM
